Cell type: URL_309, allen brain
Species: Homo sapiens
Database: Human Reference Atlas ASCT+B tables
Located in: gray matter of hindbrain
Organ: allen brain
References: Siletti, Kimberly et al. 2022. "Transcriptomic diversity of cell types across the adult human brain." bioRxiv. https://doi.org/10.1101/2022.10.12.511898; https://doi.org/10.1101/2022.10.12.511898

Gene markers (2):
- ABCA13 (ATP binding cassette subfamily A member 13)
- RP11-340A13.4
